intracellular mRNA localization
Xenopus tropicalis, Gene Ontology annotations

Any process in which mRNA is transported to, or maintained in, a specific location within the cell.

Identifier: GO:0008298
Synonyms: establishment and maintenance of intracellular RNA localization; intracellular mRNA localisation; mRNA localization, intracellular
Parent terms: is a RNA localization
Child terms with annotated genes: intracellular mRNA localization involved in pattern specification process (1)
Aspect: biological process
Evidence codes: IBA biological aspect of ancestor; IEA electronic annotation; ISS sequence or structural similarity

Genes annotated directly (5):
- elavl1 (ELAV like RNA binding protein 1): acts upstream of or within, ISS; IEA
- elavl2 (ELAV like neuron-specific RNA binding protein 2): acts upstream of or within, IEA
- elavl3 (ELAV like neuron-specific RNA binding protein 3): acts upstream of or within, IEA
- elavl4 (ELAV like neuron-specific RNA binding protein 4): acts upstream of or within, IEA
- stau1 (staufen double-stranded RNA binding protein 1): involved in, IBA

Further genes annotated to more specific terms (1):
- pum1 (pumilio RNA binding family member 1)
